oxidoreductase activity, acting on paired donors, with incorporation or reduction of molecular oxygen
Caenorhabditis elegans, Gene Ontology annotations

Catalysis of an oxidation-reduction (redox) reaction in which hydrogen or electrons are transferred from each of two donors, and molecular oxygen is reduced or incorporated into a donor.

Identifier: GO:0016705
Parent terms: is a oxidoreductase activity
Child terms with annotated genes: 2-oxoglutarate-dependent dioxygenase activity (33); oxidoreductase activity, acting on paired donors, with incorporation or reduction of molecular oxygen, NAD(P)H as one donor, and incorporation of one atom of oxygen (10); oxidoreductase activity, acting on paired donors, with incorporation or reduction of molecular oxygen, reduced flavin or flavoprotein as one donor, and incorporation of one atom of oxygen (41); oxidoreductase activity, acting on paired donors, with incorporation or reduction of molecular oxygen, reduced iron-sulfur protein as one donor, and incorporation of one atom of oxygen (1); oxidoreductase activity, acting on paired donors, with incorporation or reduction of molecular oxygen, reduced pteridine as one donor, and incorporation of one atom of oxygen (3); oxidoreductase activity, acting on paired donors, with incorporation or reduction of molecular oxygen, reduced ascorbate as one donor, and incorporation of one atom of oxygen (3); oxidoreductase activity, acting on paired donors, with incorporation or reduction of molecular oxygen, another compound as one donor, and incorporation of one atom of oxygen (12); oxidoreductase activity, acting on paired donors, with oxidation of a pair of donors resulting in the reduction of molecular oxygen to two molecules of water (10); deoxyhypusine monooxygenase activity (1); omega-3 fatty acid desaturase activity (1); FAD-dependent H3K4me/H3K4me3 demethylase activity (3)
Aspect: molecular function
Evidence codes: IEA electronic annotation

Genes annotated directly: enables, IEA (87):
- cyp-33C5 (CYtochrome P450 family)
- C14E2.4 (Fe2OG dioxygenase domain-containing protein)
- cyp-29A2 (Cytochrome P450)
- cyp-33C8 (CYtochrome P450 family)
- cyp-13A6 (Putative cytochrome P450 CYP13A6)
- cyp-33D3 (CYtochrome P450 family)
- cyp-35A3 (CYtochrome P450 family)
- cyp-25A2 (Cytochrome P450)
- cyp-13A1 (Putative cytochrome P450 CYP13A1)
- cyp-35C1 (CYtochrome P450 family)
- phy-3 (Fe2OG dioxygenase domain-containing protein)
- cyp-33C4 (CYtochrome P450 family)
- cyp-34A10 (CYtochrome P450 family)
- cyp-14A5 (CYtochrome P450 family)
- cyp-13A5 (Putative cytochrome P450 CYP13A5)
- cyp-35B1 (CYtochrome P450 family)
- cyp-29A4 (Cytochrome P450)
- cyp-13A11 (Cytochrome P450)
- cyp-14A4 (CYtochrome P450 family)
- cyp-14A2 (CYtochrome P450 family)
- cyp-31A2 (CYtochrome P450 family)
- cyp-34A2 (CYtochrome P450 family)
- dach-1 (CYtochrome P450 family)
- cyp-32B1 (Cytochrome P450 4c3)
- cyp-31A5 (CYtochrome P450 family)
- cyp-34A9 (CYtochrome P450 family)
- amx-1 (Lysine-specific histone demethylase 1B homolog)
- cyp-13A8 (Putative cytochrome P450 CYP13A8)
- cyp-33A1 (CYtochrome P450 family)
- C17G10.1 (uS12 prolyl 3-hydroxylase)
- cyp-31A3 (CYtochrome P450 family)
- cyp-13A10 (Putative cytochrome P450 CYP13A10)
- cyp-35D1 (putative cytochrome P450 cyp-35D1)
- cyp-14A1 (CYtochrome P450 family)
- cyp-43A1 (Cytochrome P450)
- cyp-25A6 (CYtochrome P450 family)
- cyp-34A8 (CYtochrome P450 family)
- cyp-33C7 (CYtochrome P450 family)
- cyp-32A1 (Cytochrome P450)
- cyp-34A6 (CYtochrome P450 family)
- cyp-33C1 (CYtochrome P450 family)
- cyp-37A1 (CYtochrome P450 family)
- cyp-33C11 (CYtochrome P450 family)
- cyp-35B2 (CYtochrome P450 family)
- cyp-13A2 (Putative cytochrome P450 CYP13A2)
- cyp-35B3 (CYtochrome P450 family)
- cyp-13A7 (Putative cytochrome P450 CYP13A7)
- cyp-35A5 (CYtochrome P450 family)
- cyp-44A1 (putative cytochrome P450 CYP44)
- cyp-13A12 (Cytochrome P450)
- cyp-36A1 (putative cytochrome P450 CYP36A1)
- cyp-42A1 (Cytochrome P450 4V2)
- cyp-13B2 (Cytochrome P450)
- phy-2 (Prolyl 4-hydroxylase subunit alpha-2)
- cyp-13A4 (Putative cytochrome P450 CYP13A4)
- cyp-34A5 (CYtochrome P450 family)
- cyp-33B1 (CYtochrome P450 family)
- cyp-29A3 (Cytochrome P450)
- cyp-33E1 (CYtochrome P450 family)
- cyp-14A3 (CYtochrome P450 family)
- cyp-37B1 (Cytochrome P450)
- cyp-33E2 (CYtochrome P450 family)
- cyp-33C2 (CYtochrome P450 family)
- cyp-23A1 (CYtochrome P450 family)
- coq-6 (Ubiquinone biosynthesis monooxygenase COQ6, mitochondrial)
- cyp-25A3 (Cytochrome P450)
- cyp-33C9 (CYtochrome P450 family)
- cyp-13B1 (Putative cytochrome P450 cyp-13B1)
- dpy-18 (Prolyl 4-hydroxylase subunit alpha-1)
- Y43F8B.19 (Fe2OG dioxygenase domain-containing protein)
- cyp-35A1 (CYtochrome P450 family)
- cyp-25A1 (Cytochrome P450)
- cyp-34A1 (CYtochrome P450 family)
- cyp-25A4 (Cytochrome P450)
- egl-9 (Hypoxia-inducible factor prolyl hydroxylase)
- cyp-33C3 (CYtochrome P450 family)
- cyp-13A3 (Putative cytochrome P450 CYP13A3)
- cyp-33E3 (CYtochrome P450 family)
- let-268 (Procollagen-lysine,2-oxoglutarate 5-dioxygenase)
- cyp-35A2 (CYtochrome P450 family)
- cyp-33C12 (CYtochrome P450 family)
- phy-4 (Fe2OG dioxygenase domain-containing protein)
- cyp-33D1 (CYtochrome P450 family)
- daf-9 (3-ketosteroid oxygenase;Cytochrome P450)
- cyp-33C6 (CYtochrome P450 family)
- cyp-35A4 (CYtochrome P450 family)
- cyp-34A7 (CYtochrome P450 family)

Further genes annotated to more specific terms (64):
- tyr-2 (ShKT domain-containing protein)
- tbh-1 (Tyramine beta-hydroxylase)
- ttm-5 (Putative sphingolipid delta(4)-desaturase/C4-monooxygenase)
- dpy-21 (Lysine-specific demethylase 9)
- F42G2.7 (Phytanoyl-CoA dioxygenase;phytanoyl-CoA dioxygenase)
- gbh-1 (putative gamma-butyrobetaine dioxygenase)
- fat-3 (Delta(6)-fatty-acid desaturase fat-3;Fatty acid desaturase domain-containing protein)
- tyr-1 (Putative tyrosinase-like protein tyr-1)
- daf-36 (Cholesterol 7-desaturase)
- fat-6 (Delta(9)-fatty-acid desaturase fat-6)
- phyh-1 (phytanoyl-CoA dioxygenase)
- fmo-4 (Flavin-containing monooxygenase)
- jmjd-5 (JmjC domain-containing protein 5;N-acetyltransferase domain-containing protein)
- fmo-2 (Flavin-containing monooxygenase)
- alkb-8 (Fe2OG dioxygenase domain-containing protein)
- alkb-1 (Fe2OG dioxygenase domain-containing protein)
- fmo-1 (Flavin-containing monooxygenase)
- jmjd-3.2 (JmjC domain-containing protein)
- jhdm-1 (JmjC domain-containing histone demethylation protein 1)
- agmo-1 (Alkylglycerol monooxygenase)
- rbr-2 (Lysine-specific demethylase rbr-2)
- gbh-2 (Trimethyllysine dioxygenase, mitochondrial)
- tyr-4 (ShKT domain-containing protein)
- fmo-3 (Flavin-containing monooxygenase)
- F49E12.10 (Fatty acid hydroxylase domain-containing protein)
- fat-7 (Delta(9)-fatty-acid desaturase fat-7)
- fat-2 (Delta(12) fatty acid desaturase fat-2;Fatty acid desaturase)
- kmo-2 (FAD-binding domain-containing protein)
- fat-1 (Omega-3 fatty acid desaturase fat-1)
- alkb-7 (Alpha-ketoglutarate-dependent dioxygenase AlkB-like domain-containing protein)
- pah-1 (Phenylalanine-4-hydroxylase)
- jmjd-1.2 (JmjC domain-containing protein;Lysine-specific demethylase 7 homolog)
- C46H11.2 (Flavin-containing monooxygenase)
- pamn-1 (putative peptidylglycine alpha-hydroxylating monooxygenase)
- F33D4.4 (Putative sphingolipid delta(4)-desaturase)
- nmad-1 (DNA N6-methyl adenine demethylase)
- dohh-1 (Deoxyhypusine hydroxylase)
- B0564.2 (Fe2OG dioxygenase domain-containing protein)
- fath-1 (Fatty acid 2-hydroxylase)
- psr-1 (Bifunctional arginine demethylase and lysyl-hydroxylase psr-1;JmjC domain-containing protein)
- tmem-189 (Lipid desaturase domain-containing protein)
- kmo-1 (Kynurenine 3-monooxygenase)
- lsd-1 (Lysine-specific histone demethylase)
- jmjd-3.1 (JmjC domain-containing protein;Lysine-specific demethylase jmjd-3.1)
- F35C8.5 (Cholesterol 25-hydroxylase-like protein)
- tyr-3 (Putative tyrosinase-like protein tyr-3)
- C01H6.4 (Flavin-containing monooxygenase)
- fmo-5 (Flavin-containing monooxygenase)
- fat-4 (Delta(5) fatty acid desaturase fat-4)
- spr-5 (Lysine-specific histone demethylase 1)
- pghm-1 (putative peptidylglycine alpha-hydroxylating monooxygenase 1)
- tyr-6 (Tyrosinase copper-binding domain-containing protein)
- jmjd-4 (Jumonji domain-containing protein 4)
- K09A9.6 (Aspartyl/asparaginy/proline hydroxylase domain-containing protein)
- fat-5 (Delta(9)-fatty-acid desaturase fat-5)
- jmjc-1 (Bifunctional lysine-specific demethylase and histidyl-hydroxylase NO66)
- jmjd-2 (Lysine-specific demethylase 4)
- cat-2 (Biopterin-dependent aromatic amino acid hydroxylase family profile domain-containing protein;Tyrosine 3-monooxygenase)
- drd-1 (Fatty acid hydroxylase domain-containing protein)
- ZK550.6 (putative phytanoyl-CoA dioxygenase)
- utx-1 (JmjC domain-containing protein)
- tyr-5 (Tyrosinase copper-binding domain-containing protein)
- jmjd-3.3 (JmjC domain-containing protein)
- clk-1 (NADPH-dependent 3-demethoxyubiquinone 3-hydroxylase, mitochondrial)
